Disease: achromatopsia 4
Species: Mus musculus
Database: Rat Genome Database disease ontology annotations
Description: An achromatopsia that has material basis in homozygous or compound heterozygous mutation in the GNAT2 gene on chromosome 1p13.
Identifier: DOID:0110010
Synonyms: ACHM4; GNAT2-RELATED CONDITION; GNAT2-RELATED DISORDERS
Parent terms: is a achromatopsia; is a Hereditary Eye Diseases
Evidence codes: IAGP association of genotype and phenotype; ISO sequence orthology

Genes annotated directly (1):
- Gnat2 (G protein subunit alpha transducin 2): IAGP from MouseDO; ISO from CTD; ISO from OMIM; 1 more
